Organism: Rattus norvegicus
Source: Gene Ontology annotations
Aspect: molecular function
Evidence codes: IEA electronic annotation; ISO sequence orthology; ISS sequence or structural similarity

Genes annotated directly (2):
- Acot4 (acyl-CoA thioesterase 4): enables, IEA; ISO
- Acot8 (acyl-CoA thioesterase 8): enables, IEA; ISS; ISO

GO term: succinyl-CoA hydrolase activity
Catalysis of the reaction: H2O + succinyl-CoA = CoA + H+ + succinate.
Identifier: GO:0004778
Parent terms: is a acyl-CoA hydrolase activity
